mitochondrion degradation
Homo sapiens, Harmonizome dataset GO Biological Process Annotations 2015

The autophagic process in which mitochondria are delivered to the vacuole and degraded in response to changing cellular conditions. (Gene Ontology, GO_0000422)

Link: http://amigo.geneontology.org/amigo/term/GO:0000422
Set type: biological process

Genes (34):
ATG12, ATG2A, ATG2B, ATG3, ATG4A, ATG4B, ATG4C, ATG4D, ATG5, ATG7, ATG9A, BNIP3, CISD2, FBXO7, FIS1, FUNDC1, FUNDC2, GABARAP, GABARAPL1, GABARAPL2, MAP1LC3A, MAP1LC3B, MAP1LC3B2, MAP1LC3C, MARK2,
PINK1, PRKN, SPATA18, SQSTM1, USP30, WDR45, WDR45B, WIPI1, WIPI2
